Organism: Homo sapiens
Source: miEAA, GO Annotations indirect mature

microRNAs (149):
- hsa-miR-6889-5p
- hsa-miR-6825-5p
- hsa-miR-329-3p
- hsa-miR-6073
- hsa-miR-2276-3p
- hsa-miR-129-5p
- hsa-miR-6747-5p
- hsa-miR-4664-5p
- hsa-miR-511-3p
- hsa-miR-4668-5p
- hsa-miR-3973
- hsa-miR-3689d
- hsa-miR-6836-5p
- hsa-miR-513a-5p
- hsa-miR-142-3p
- hsa-miR-4282
- hsa-miR-6766-5p
- hsa-miR-548ao-5p
- hsa-miR-548ax
- hsa-miR-423-5p
- hsa-miR-5585-5p
- hsa-miR-4662a-3p
- hsa-miR-25-3p
- hsa-miR-6739-5p
- hsa-miR-3148
- hsa-miR-3140-5p
- hsa-miR-6845-3p
- hsa-miR-7855-5p
- hsa-miR-574-5p
- hsa-miR-608
- hsa-miR-7852-3p
- hsa-miR-6742-5p
- hsa-miR-586
- hsa-miR-4643
- hsa-miR-653-3p
- hsa-miR-6777-5p
- hsa-miR-567
- hsa-miR-3125
- hsa-miR-4255
- hsa-miR-363-3p
- hsa-miR-32-5p
- hsa-miR-3153
- hsa-miR-19b-3p
- hsa-miR-7150
- hsa-miR-3678-3p
- hsa-miR-3120-5p
- hsa-miR-4772-3p
- hsa-miR-367-3p
- hsa-miR-6851-5p
- hsa-miR-34a-5p
- hsa-miR-3175
- hsa-miR-181b-2-3p
- hsa-miR-6799-5p
- hsa-miR-6722-3p
- hsa-miR-1470
- hsa-miR-4310
- hsa-miR-448
- hsa-miR-502-3p
- hsa-miR-1972
- hsa-miR-4763-3p
- hsa-miR-27b-3p
- hsa-miR-4288
- hsa-miR-335-3p
- hsa-miR-6859-5p
- hsa-miR-466
- hsa-miR-92b-3p
- hsa-miR-345-3p
- hsa-miR-23b-3p
- hsa-miR-33a-3p
- hsa-let-7b-5p
- hsa-miR-223-5p
- hsa-miR-3620-3p
- hsa-miR-27a-3p
- hsa-miR-6731-5p
- hsa-miR-6077
- hsa-miR-362-3p
- hsa-miR-6867-5p
- hsa-miR-4651
- hsa-miR-1207-5p
- hsa-miR-219a-2-3p
- hsa-miR-1236-3p
- hsa-miR-149-5p
- hsa-miR-7160-5p
- hsa-miR-1909-3p
- hsa-miR-6510-5p
- hsa-miR-5011-5p
- hsa-miR-4667-3p
- hsa-miR-155-5p
- hsa-miR-7157-5p
- hsa-miR-6737-5p
- hsa-miR-6756-5p
- hsa-miR-4690-5p
- hsa-miR-4732-5p
- hsa-miR-744-5p
- hsa-miR-297
- hsa-miR-124-3p
- hsa-miR-632
- hsa-miR-342-5p
- hsa-miR-181b-3p
- hsa-miR-219b-3p
- hsa-miR-7162-5p
- hsa-miR-335-5p
- hsa-miR-8485
- hsa-miR-3929
- hsa-miR-615-3p
- hsa-miR-92a-2-5p
- hsa-miR-1277-5p
- hsa-miR-2278
- hsa-miR-6733-5p
- hsa-miR-19a-3p
- hsa-miR-4789-3p
- hsa-miR-4710
- hsa-miR-330-3p
- hsa-miR-5197-5p
- hsa-miR-6869-5p
- hsa-miR-8085
- hsa-miR-516a-3p
- hsa-miR-4503
- hsa-miR-4736
- hsa-miR-4420
- hsa-miR-3120-3p
- hsa-miR-516b-3p
- hsa-miR-3159
- hsa-miR-6819-5p
- hsa-miR-6837-3p
- hsa-miR-642a-5p
- hsa-miR-2115-5p
- hsa-miR-92a-3p
- hsa-miR-190a-3p
- hsa-miR-501-3p
- hsa-miR-6812-5p
- hsa-miR-3916
- hsa-miR-6515-3p
- hsa-miR-6134
- hsa-miR-6132
- hsa-miR-6888-3p
- hsa-miR-98-5p
- hsa-miR-4680-3p
- hsa-miR-145-5p
- hsa-miR-2054
- hsa-miR-3924
- hsa-miR-4755-3p
- hsa-miR-4789-5p
- hsa-miR-6784-5p
- hsa-miR-1273h-3p
- hsa-miR-26b-5p
- hsa-miR-628-5p
- hsa-miR-4478
- hsa-miR-346

microRNA set: clathrin vesicle coat (GO:0030125)
